Structure: cerebellum posterior lobe
Species: Mus musculus
Database: Alliance of Genome Resources curated wild-type expression
Identifier: EMAPA:35222
Parent terms: is a cerebellum lobe
Child terms with annotated genes: cerebellum posterior vermis (1)
Aspect: anatomical structure

Genes expressed here (4):
- Acp2 (acid phosphatase 2, lysosomal): (TS28, immunohistochemistry) PMID:23780826
- Plagl1 (pleiomorphic adenoma gene-like 1): (TS28, RNA in situ) PMID:16193498; (TS27, RNA in situ) PMID:16193498
- Ntf3 (neurotrophin 3): (TS28, RNA in situ) PMID:15044550
- Kndc1 (kinase non-catalytic C-lobe domain (KIND) containing 1): (TS28, RNA in situ) PMID:17984326; (TS28, immunohistochemistry) PMID:17984326
